Organism: Homo sapiens
Source: miEAA, miRPathDB GO Biological process mature

microRNAs (2):
- hsa-miR-205-5p
- hsa-miR-3927-5p

microRNA set: negative regulation of interferon-beta production
